# peptidyl-methionine modification (GO:0018206)

Organism: Homo sapiens
Source: miEAA, GO Annotations indirect mature

microRNAs (123):
hsa-let-7c-5p, hsa-miR-124-3p, hsa-miR-1289, hsa-miR-129-5p, hsa-miR-1305, hsa-miR-135a-5p, hsa-miR-135b-5p, hsa-miR-143-3p, hsa-miR-155-5p, hsa-miR-16-5p, hsa-miR-181a-5p, hsa-miR-181d-3p, hsa-miR-197-3p, hsa-miR-204-5p, hsa-miR-211-5p, hsa-miR-2115-5p, hsa-miR-216a-5p, hsa-miR-2276-5p, hsa-miR-24-3p, hsa-miR-26a-5p, hsa-miR-26b-5p, hsa-miR-29b-1-5p, hsa-miR-3120-5p, hsa-miR-3135b, hsa-miR-3143,
hsa-miR-3158-5p, hsa-miR-3163, hsa-miR-3179, hsa-miR-3187-3p, hsa-miR-3198, hsa-miR-3202, hsa-miR-324-5p, hsa-miR-34a-5p, hsa-miR-3613-3p, hsa-miR-3663-3p, hsa-miR-3664-5p, hsa-miR-3667-5p, hsa-miR-371a-5p, hsa-miR-371b-5p, hsa-miR-372-5p, hsa-miR-373-5p, hsa-miR-383-3p, hsa-miR-3938, hsa-miR-3977, hsa-miR-411-5p, hsa-miR-4277, hsa-miR-4284, hsa-miR-4289, hsa-miR-4294, hsa-miR-4309,
hsa-miR-431-5p, hsa-miR-4425, hsa-miR-4432, hsa-miR-4435, hsa-miR-4474-3p, hsa-miR-4486, hsa-miR-450b-3p, hsa-miR-451b, hsa-miR-4522, hsa-miR-4524a-3p, hsa-miR-4524b-3p, hsa-miR-4649-5p, hsa-miR-4652-3p, hsa-miR-4668-3p, hsa-miR-4668-5p, hsa-miR-4696, hsa-miR-4701-5p, hsa-miR-4708-5p, hsa-miR-4740-3p, hsa-miR-4743-3p, hsa-miR-4747-5p, hsa-miR-4755-3p, hsa-miR-4770, hsa-miR-508-5p, hsa-miR-5089-5p,
hsa-miR-516a-3p, hsa-miR-516b-3p, hsa-miR-5196-5p, hsa-miR-543, hsa-miR-548e-5p, hsa-miR-548s, hsa-miR-558, hsa-miR-5701, hsa-miR-584-3p, hsa-miR-588, hsa-miR-6088, hsa-miR-616-5p, hsa-miR-627-3p, hsa-miR-6501-3p, hsa-miR-6510-3p, hsa-miR-6512-3p, hsa-miR-6513-5p, hsa-miR-661, hsa-miR-6720-5p, hsa-miR-6722-5p, hsa-miR-6724-5p, hsa-miR-6728-5p, hsa-miR-6729-5p, hsa-miR-6758-3p, hsa-miR-6764-3p,
hsa-miR-6773-5p, hsa-miR-6781-5p, hsa-miR-6817-3p, hsa-miR-6823-5p, hsa-miR-6824-3p, hsa-miR-6832-3p, hsa-miR-6832-5p, hsa-miR-6849-3p, hsa-miR-6869-5p, hsa-miR-6873-3p, hsa-miR-6877-5p, hsa-miR-6888-3p, hsa-miR-6895-3p, hsa-miR-7108-5p, hsa-miR-7110-3p, hsa-miR-7162-5p, hsa-miR-766-3p, hsa-miR-769-3p, hsa-miR-7977, hsa-miR-8055, hsa-miR-924, hsa-miR-939-3p, hsa-miR-95-5p
